Organism: Homo sapiens
Source: Enrichr library ARCHS4 TFs Coexp
Set type: genes whose expression correlates most with the named gene across public RNA-seq samples
Resource: http://amp.pharm.mssm.edu/archs4

Genes (299):
NPR1, DKK2, LVRN, FMOD, TPM1, KANK4, PNMA5, MTMR9LP, MXD4, SNCG, COL5A2, HEG1, PRDM16, LIPE, COL15A1, SCN4A, C1QTNF1, COQ9, OR7E12P, HSPB6, AQP7, HOXD4, ALDH2, SPON1, ADH1B,
OLFML3, AC007365.4, ARHGEF17, ZPBP, GALNT10, KANK3, BTNL9, PRELP, ARHGEF40, HSPB2-C11orf52, ATOH8, ZCCHC24, C14orf180, SLC2A4RG, PPDPF, GAS1, DPT, MXRA5, AC009336.19, GYG2, RP11-147I11.1, SOD3, BOK, EMILIN3, S100A1,
LGALS12, SHANK3, NHERF2, CBX1P1, ARHGAP31, EGFL6, PAX7, HTRA3, TNN, LEP, PPP1R1A, HDAC7, PTPRM, RPS9, AMOTL2, CLEC3B, CCDC69, FEZF2, CYGB, AGPAT2, NDUFB1P1, MSLNL, FZD1, PALM2AKAP2, PNPLA2,
FBLN2, STK38, ECM2, MEOX2, VWF, PGM1, PALMD, PRKACA, AC255361.1, ADGRA2, MXRA7, PPARG, RXRA, F8, RP11-343C2.9, SYNPO, LPL, SIX3, RAMP2, GPIHBP1, EYA4, SEMA3G, LRRC32, MCAM, CRTAP,
NR1I2, FHL1, LHCGR, CD36, DGAT2, AL513122.2, MED24, KIAA1614, CIDEA, KCNIP2, RP11-158N24.1, NR2F6, NFATC4, GPAM, WWC3, TNMD, SORBS1, HOXD1, SCARA5, PFKFB1, ADRA2A, INPPL1, SELENOO, MAP3K6, HOXD10,
KANK2, COG4, WIF1, ARHGEF15, BTBD6, GKAP1, FP325317.1, CAVIN1, SCN4B, AF277315.13, CCDC74A, TEAD3, HSPA12B, SIX1, CYB5R3, MDFI, SPRY1, TMEM129, TRARG1, CTCF, AOC3, IL13RA1, DAB2IP, AQP7P1, CTC-479C5.11,
TRIM21, EDNRA, RP1-128O3.6, RASA4B, TMEM132C, PHLDB1, GSN, COL4A6, PDE2A, PLAC9, THRSP, LTBP4, RP11-230C9.1, BOC, DEFB132, PI16, FXYD1, IRX6, RDH5, ACACB, NFE2L1, SLC19A3, ZBTB4, MYO1C, SIK2,
CIDEC, EPHX1, CHRDL1, RP11-428J1.2, CILP, AQP1, ADAM23, AC006486.9, PLIN4, SOSTDC1, MGLL, ANGPTL2, KIF1C, UXT, SMOC2, CCL14, AKT2, SAA1, DAW1, FZD4, SOX18, ACOT2, TNS2, CMA1, ADCY4,
BCAM, RP11-465B22.3, G0S2, CRTC1, ADGRA3, PKDCC, ADIRF, HOXD9, ALPL, IL17RD, ADCY6, AIFM2, NOTCH4, TNXB, SLIT3, VAX1, MRAS, ECHDC3, PTPRB, MYZAP, CASKIN2, CLDN5, HOXD8, PLAAT5, WNT11,
TIMP4, ZMYND19, ITGA7, ROBO4, CFD, AVPR2, MECR, PCOLCE2, RHOQ, ZER1, RP5-1052I5.2, RASIP1, HSPB7, RAPGEF3, GOLM2P1, LAMB2, RPL30P2, AKT1, EGFLAM, ITIH5, CTIF, ISLR, AFG3L2, RAMP3, TSPAN9,
OTUD4P1, TNS1, ADGRL1, TCF20, RETSAT, GPD1, ABLIM3, ADIPOQ, RPL5P31, RBP7, TRIP10, CCDC106, BAG6, ANXA6, FZD2, APLNR, RP11-251G23.2, INF2, DMPK, RP11-22C11.1, OLFML1, VEGFB, HOXC6, HOXC10, TMTC2,
ASAP3, LAMA4, ADAMTS15, CDC50B, MYL9, MMRN2, THBS4, RPL23AP41, CD300LG, TRIR, PLIN1, GTPBP3, COX7A1, EHD2, SSPN, HOXD3, CLIC5, DDR2, AGTR1, NEURL1B, FABP4, COL14A1, SERINC2, CEBPA

Gene list: MEOX1 human tf ARCHS4 coexpression
